InterPro Predicted Protein Domain Annotations
Organism: Homo sapiens
Source: Harmonizome
Protein domains predicted for gene products based on sequence similarity to known domain signatures

Guanine nucleotide exchange factor, Ric8: RIC8A, RIC8B
Sepiapterin reductase: SPR
GPI ethanolamine phosphate transferase 1: PIGN
Multidrug resistance-associated protein 9: ABCC12
Tex RuvX-like domain: SRBD1, SUPT6H, TEFM
Helicase domain: NAT10
Peroxisome proliferator-activated receptor, gamma: PPARG
Adrenocortical dysplasia protein: ACD
Sla2 family: HIP1, HIP1R
DNA fragmentation factor subunit alpha: DFFA
Inositol monophosphatase: BPNT1, IMPA1, IMPA2, BPNT2, INPP1
Apoptosis regulator BAX: BAX
Dynein heavy chain 1, axonemal: DNAH1
Ubiquitin ligase, Det1/DDB1-complexing: DDA1
Solute carrier family 10 member 6: SLC10A6
Replication termination factor 2, RING-finger: PPIL2, RTF2
Corticotropin-releasing factor-binding protein: CRHBP
SKI family transcriptional corepressor 2: SKOR2
Glycoside hydrolase, family 1, active site: GBA3, KL, LCT, LCTL
Protein kinase C mu-related: PRKD1, PRKD2, PRKD3
Domain of unknown function DUF3385, target of rapamycin protein: MTOR
YjeF N-terminal domain: NAXE, EDC3, YJEFN3
Domain of unknown function DUF1731: SDR39U1
Cep57 centrosome microtubule-binding domain: CEP57, CEP57L1
Nitric oxide synthase, N-terminal: NOS1, NOS2, NOS3
TM2 domain: DNAJC22, TM2D1, TM2D2, TM2D3
Signal recognition particle, SRP9/SRP14 subunit: SRP14, SRP9
mRNA splicing factor, Cwf18: CCDC12
Glycogen debranching enzyme, metazoa: AGL
Riboflavin kinase domain, bacterial/eukaryotic: RFK
